Cell type: Lymphoid cell, Conjunctiva
Species: Mus musculus
Database: CellMarker 2.0
Cell Ontology: CL:0001065
Papers: Single-cell transcriptional profiling of murine conjunctival immune cells reveals distinct populations expressing homeostatic and regulatory genes. Mucosal immunology 2022 (PMID 35361907)
Tissue: Conjunctiva
Condition: normal

Marker genes (4):
- Cxcr6 (C-X-C motif chemokine receptor 6): experiment (PMID 35361907)
- Areg (amphiregulin): experiment (PMID 35361907)
- II5: experiment (PMID 35361907)
- Gata3 (GATA binding protein 3): experiment (PMID 35361907)
